intercalated disc
Bos taurus, Gene Ontology annotations

A complex cell-cell junction at which myofibrils terminate in cardiomyocytes; mediates mechanical and electrochemical integration between individual cardiomyocytes. The intercalated disc contains regions of tight mechanical attachment (fasciae adherentes and desmosomes) and electrical coupling (gap junctions) between adjacent cells.

Identifier: GO:0014704
Synonyms: intercalated disk
Parent terms: is a cell-cell contact zone
Child terms with annotated genes: fascia adherens (4)
Aspect: cellular component
Evidence codes: IBA biological aspect of ancestor; IEA electronic annotation; ISS sequence or structural similarity

Genes annotated directly (8):
- GJA1 (gap junction protein alpha 1): located in, ISS; IEA
- DSP (desmoplakin): is active in, IBA | located in, IEA
- KCNA5 (potassium voltage-gated channel subfamily A member 5): is active in, IBA | located in, IEA
- CDH2 (cadherin 2): is active in, IBA | located in, ISS
- FXYD1 (FXYD domain containing ion transport regulator 1): located in, ISS
- DSC1 (desmocollin 1): is active in, IBA
- DES (desmin): located in, ISS; IEA
- CXADR (CXADR Ig-like cell adhesion molecule): is active in, IBA

Genes annotated directly: located in, IEA (13):
JUP, SPTBN4, DSC2, FHOD1, SCN5A, GJA5, ATP1B1, ITGB6, PIK3CA, SCN1A, PKP2, SCN4B, SLC31A1

Further genes annotated to more specific terms (2):
CTNNA3, NRAP
